# anterior segment dysgenesis 7

Organism: Homo sapiens
Source: GenCC gene-disease validity submissions

Genes (2):
- ATOH7 (atonal bHLH transcription factor 7): supportive (autosomal recessive, Orphanet) PMID:22068589
- PXDN (peroxidasin): moderate (autosomal recessive, Ambry Genetics); definitive (autosomal recessive, ClinGen) PMID:21907015 PMID:24895407; strong (autosomal recessive, Labcorp Genetics (formerly Invitae)) PMID:21907015 PMID:24939590; supportive (autosomal recessive, Orphanet) PMID:21907015 PMID:24939590; 2 more

Identifier: MONDO:0010015
